# uterus

Organism: Drosophila melanogaster
Source: Alliance of Genome Resources curated wild-type expression

Anterior part of the genital chamber (McQueen et al., 2022). It is an ectodermal invagination that is the site of egg fertilization (McQueen et al., 2022). It is connected to the common oviduct anterodorsally and the vagina posteriorly (McQueen et al., 2022). It is surrounded by muscles (McQueen et al., 2022).

Genes expressed here (29):
- abd-A (abdominal A): (pharate adult stage, in situ reporter) PMID:16319117
- Abd-B (Abdominal B): (pharate adult stage, in situ reporter) PMID:16319117
- Acp26Aa (Accessory gland protein 26Aa): (adult stage, western) PMID:15979005; (adult stage, immunohistochemistry) PMID:11291102
- Acp26Ab (Accessory gland protein 26Ab): (adult stage, western) PMID:15979005
- Acp36DE (Accessory gland protein 36DE): (adult stage, immunohistochemistry) PMID:11291102; (adult stage, western) PMID:15979005
- Acp62F (Accessory gland protein 62F): (adult stage, western) PMID:15979005
- Acp76A (Accessory gland protein 76A): (adult stage, western) PMID:15979005
- CG11598 (uncharacterized protein): (adult stage, western) PMID:15979005
- CG17575 (uncharacterized protein): (adult stage, western) PMID:15979005
- dsx (doublesex): (adult stage, in situ reporter) PMID:22658598
- fru (fruitless): (adult stage, in situ reporter) PMID:19249272; (adult stage, in situ reporter) PMID:19249273; 1 more
- Gr43a (Gustatory receptor 43a): (adult stage, in situ reporter) PMID:23178127
- hts (hu li tai shao): (adult stage, in situ reporter) PMID:19249272
- lectin-46Ca (lectin-46Ca): (adult stage, western) PMID:15979005
- Lgr3 (Leucine-rich repeat-containing G protein-coupled receptor 3): (adult stage, RT-PCR) PMID:25064813
- Met (Methoprene-tolerant): (adult stage, in situ reporter) PMID:28522854
- msopa (male-specific opa containing gene): (adult stage, western) PMID:15979005
- Octbeta2R (Octopamine beta2 receptor): (adult stage, RT-PCR) PMID:25353988; (adult stage, in situ reporter) PMID:25353988
- Octbeta3R (Octopamine beta3 receptor): (adult stage, RT-PCR) PMID:25353988
- per (period): (adult stage, in situ reporter) PMID:10842219
- ppk (pickpocket): (adult stage, in situ reporter) PMID:19249272; (adult stage, in situ reporter) PMID:19249273; 1 more
- Semp1 (Seminal metalloprotease-1): (adult stage, western) PMID:15979005
- Spn28F (Serpin 28F): (adult stage, western) PMID:15979005
- Spn38F (Serpin 38F): (adult stage, western) PMID:15979005
- Spn77Bc (Serpin 77Bc): (adult stage, western) PMID:15979005
- SPR (Sex peptide receptor): (adult stage, immunohistochemistry) PMID:19249273
- tim (timeless): (adult stage, in situ reporter) PMID:10842219
- Vha55 (Vacuolar H[+]-ATPase 55kD subunit): (adult stage, in situ reporter) PMID:8940044
- yin (yin): (adult stage, western) PMID:9730971

Further genes annotated to more specific terms (1):
Mef2

Identifier: FBbt:00004924
Parent terms: is a female-specific anatomical entity; is a multicellular structure; part of genital chamber
Child terms with annotated genes: uterine circular muscle cell (1)
